Organism: Homo sapiens
Source: Harmonizome dataset TargetScan Predicted Nonconserved microRNA Targets
Set type: microRNA
Association: target gene-microRNA associations predicted using nonconserved miRNA seed sequences
Measurement: association by computational motif search

Genes (234):
EFCAB13, REEP3, METTL4, MEAK7, SMC5, SYNE1, SH3D19, SLC15A2, HSF5, TMEM41B, ZNF333, ZNF557, PNRC1, TLL2, SRPK2, MDM4, GPALPP1, GOLGA6L1, SYPL1, CREB5, RAB11FIP2, CLEC12B, DIXDC1, CEP120, PPP4R4,
PCDH7, CSGALNACT2, ACSL4, ESYT2, GOLGA6L6, CLEC12A, DTNA, TCF24, RPE65, DUOX2, PIGN, BAAT, SLC49A4, IMPACT, DNAJC24, NR3C1, YIPF4, TMX1, PDE6A, CEP350, MAGEB4, MLLT11, TRIM69, RASGRP1, RBM7,
UPP2, TIRAP, FHL5, GPCPD1, RNF180, MTUS1, SERTAD2, PCYOX1, EYA1, ARPC5, ATG2B, OSBPL8, RAD23B, ZBTB1, RIPOR2, MED20, SLC25A21, ZNF587B, ARAP2, DENND1B, JADE3, PHC3, MYO3B, ANO5, FCRL1,
ZC3H6, GPR88, GCA, ZNF280B, FNDC3B, OTUD4, TRAK1, SH3YL1, TATDN3, AKTIP, TRMT10A, LIPA, IFRD1, SYT4, ZFY, RPP30, PLEKHA2, ZNF74, CALD1, CAV2, UNC45B, SEPTIN10, ZNF816-ZNF321P, RCAN3, DGKH,
DIS3, PEX11B, UHRF2, USP15, PRKG2, TAF5, ANGPTL3, SCN7A, QSOX2, MRPL44, IQSEC3, PHACTR2, HLTF, NT5E, GALNT4, POC1B-GALNT4, TRIM66, AQP11, LINC03122, MEGF11, NAB1, SLC35D1, CCDC112, DEGS1, TMEM106B,
P3H3, RBMY1B, MAGT1, DIAPH2, FGFR1OP2, PRR27, RBMY1A1, PAQR7, SLC5A5, SPTLC1, PDE10A, PBX2, RBMY1D, COX15, RBMY1E, RBMY1F, OAZ1, RBMY1J, BRWD1, HSFY2, HSFY1, NFE2L3, MBIP, PDE1A, CKAP2,
ABCB1, TXNRD1, TMEM232, KIN, ZMYM1, APH1A, SPICE1, DOCK3, ZNF492, NOTCH3, ATP2C1, YIPF6, TMEM131, NMT2, GRIA3, TOR1AIP2, PDE11A, TAOK3, TNFRSF10D, ZNF680, SGPL1, GSTK1, RAG2, POGLUT3, EIF3A,
DNAJB9, FBRSL1, DDX50, CLU, ATP10D, PDP2, FGGY, BCL10, RPTN, AGGF1, ABRAXAS1, RPS29, PLCXD3, KCNJ11, VCF2, LIMA1, WDR33, LHCGR, MFSD8, SUPT16H, RAB27B, TIMM10B, ZNF273, CCDC85A, KL,
ARL13B, ZCCHC10, ZNF527, LIMCH1, PARG, ZNF530, C1orf56, ELL2, EIF2S1, DGKB, MCM4, UTRN, AIFM2, PER3, CYBB, AFDN, HMCN1, MTMR12, BSN, RAB11A, SNX30, RNF113B, IQCJ, ABLIM2, ARF6,
DDHD2, FAM124A, HNRNPH3, SERPINA10, RABGEF1, USP12, PI15, SCML1, CHORDC1

Set: hsa-miR-875-5p
Link: http://www.targetscan.org/cgi-bin/targetscan/vert_70/targetscan.cgi?mirg=hsa-miR-875-5p
